Organism: Mus musculus
Source: Mouse Genome Informatics, Mammalian Phenotype annotations of single-gene genotypes

Genes whose perturbation gives this phenotype (8):
- Arhgap35 (Rho GTPase activating protein 35): Arhgap35<tm1Jset>/Arhgap35<tm1Jset> PMID:11044403
- Foxc1 (forkhead box C1): Foxc1<ch>/Foxc1<ch> PMID:5500588
- Lmx1a (LIM homeobox transcription factor 1 alpha): Lmx1a<dr-J>/Lmx1a<dr-J> PMID:10842066; Lmx1a<dr>/Lmx1a<dr> PMID:14251482
- Luzp1 (leucine zipper protein 1): Luzp1<tm1Acch>/Luzp1<tm1Acch> PMID:18801334
- Msx1 (msh homeobox 1): Msx1<tm1Bero>/Msx1<tm1Bero> PMID:12874124
- Pole4 (polymerase (DNA-directed), epsilon 4 (p12 subunit)): Pole4<tm1(KOMP)Vlcg>/Pole4<tm1(KOMP)Vlcg> PMID:29754823
- Tmem67 (transmembrane protein 67): Tmem67<tm1Dgen>/Tmem67<tm1Dgen> PMID:23283079
- Zic2 (zinc finger protein of the cerebellum 2): Zic2<tm1Jaru>/Zic2<tm1Jaru> PMID:10677508

Further genes annotated to more specific terms (1):
Pdgfra

Phenotype: abnormal roof plate morphology
any structural anomaly of the single row of specialized glial cells that occupies the dorsal midline of the developing neural tube along the entire anterior-posterior axis; the roof plate serves as a critical embryonic signaling center for the organization of dorsal neuronal cell types, and acts as a barrier preventing axons and cells migrating across the dorsal midline
Identifier: MP:0000923
Parent terms: is a abnormal neural tube morphology
Child terms with annotated genes: absent roof plate (1)
